Relations of Homo sapiens RPS6KA4 in curated interaction databases, through Pathway Commons

RPS6KA4 interacts with AHSG (IntAct/BioGRID) [PMID 32707033]; AKAP7 (BioGRID) [PMID 36736316]; AMY1A (IntAct/BioGRID) [PMID 32707033]; AMY1B (IntAct/BioGRID) [PMID 32707033]; AMY1C (IntAct/BioGRID) [PMID 32707033]; ANXA1 (IntAct/BioGRID) [PMID 32707033]; ATF1 (HPRD) [PMID 11909979]; B4GALT2 (BioGRID) [PMID 33961781]; BCAR1 (BioGRID) [PMID 36736316]; BRCA1 (BioGRID) [PMID 35271311]; CCT8L2 (BioGRID) [PMID 33961781]; CD200 (BioGRID) [PMID 33961781]; CDC37 (IntAct/BioGRID) [PMID 24189400, 32707033, 33961781]; CDC5L (IntAct) [PMID 20467437]; CDHR4 (BioGRID) [PMID 33961781]; CDK20 (BioGRID) [PMID 33961781]; CIAO2A (BioGRID) [PMID 33961781]; CLEC4A (BioGRID) [PMID 33961781]; CREB1 (BioGRID/HPRD) [PMID 9792677]; CSNK2B (IntAct/BioGRID) [PMID 32707033, 33961781]; D2HGDH (BioGRID) [PMID 33961781]; DCTN3 (BioGRID) [PMID 33961781]; DDX42 (BioGRID) [PMID 22939629]; DHFR (BioGRID) [PMID 33961781]; DLG3 (BioGRID) [PMID 26344197].
RPS6KA4 interacts with DNAI2 (BioGRID) [PMID 33961781]; E2F1 (IntAct) [PMID 34591642]; EEF1AKMT3 (BioGRID) [PMID 33961781]; ERC1 (IntAct/BioGRID) [PMID 32707033]; ESR2 (BioGRID) [PMID 29509190]; FAM174A (BioGRID) [PMID 33961781]; FKBP5 (BioGRID) [PMID 33961781]; FOS (BioGRID/HPRD) [PMID 9792677]; GBP6 (BioGRID) [PMID 36736316]; GC (IntAct/BioGRID) [PMID 32707033]; GOPC (BioGRID) [PMID 36736316]; H1-0 (BioGRID) [PMID 35271311]; H2AC18 (BioGRID) [PMID 35271311]; H2AC19 (BioGRID) [PMID 35271311]; H2AC20 (IntAct/BioGRID) [PMID 32707033]; HECW2 (BioGRID) [PMID 24163370]; HMGB2 (BioGRID) [PMID 36736316]; HMGN1 (HPRD) [PMID 11438671]; HSP90AA1 (IntAct/BioGRID) [PMID 32707033, 33961781]; HSP90AA5P (BioGRID) [PMID 33961781]; HSP90AB1 (IntAct/BioGRID) [PMID 32707033, 33961781]; HSP90AB3P (BioGRID) [PMID 33961781]; HSP90AB4P (BioGRID) [PMID 33961781]; KLF11 (IntAct) [PMID 32814053]; KLHDC3 (IntAct/BioGRID) [PMID 28514442, 33961781].
RPS6KA4 interacts with KLHL34 (BioGRID) [PMID 33961781]; LAMP3 (BioGRID) [PMID 33961781]; MAP2K1 (HPRD) [PMID 10806207]; MAPK1 (IntAct/BioGRID/HPRD) [PMID 9687510, 10922375, 11035004, 31980649]; MAPK11 (BioGRID) [PMID 33961781]; MAPK14 (IntAct/BioGRID/HPRD) [PMID 9792677, 10922375, 23602568, 25852190, 26186194, 28514442 and 2 more]; MAPK3 (IntAct/BioGRID/HPRD) [PMID 9792677]; MAPK4 (BioGRID) [PMID 33961781]; MESD (BioGRID) [PMID 26344197]; MICA (BioGRID) [PMID 33961781]; MYLK2 (IntAct/BioGRID) [PMID 26186194, 28514442, 32707033, 33961781]; NCAPH (BioGRID) [PMID 35271311]; NEDD4 (BioGRID) [PMID 19953087]; NFKBIB (BioGRID) [PMID 33961781]; NPAS1 (BioGRID) [PMID 33961781]; NPTN (BioGRID) [PMID 33961781]; PHKA1 (BioGRID) [PMID 33961781]; PICALM (BioGRID) [PMID 36736316]; PLEKHA4 (BioGRID) [PMID 31091453]; PLEKHG7 (BioGRID) [PMID 33961781]; PRKCB (IntAct/BioGRID) [PMID 31980649]; QKI (BioGRID) [PMID 33961781]; RFXANK (BioGRID) [PMID 33961781]; RIGI (BioGRID) [PMID 32513696]; RNF2 (BioGRID) [PMID 24457600].
RPS6KA4 interacts with RPS6KA1 (BioGRID) [PMID 35271311]; RRP1B (IntAct) [PMID 20926688]; SCOC (BioGRID) [PMID 35271311]; SENP3 (BioGRID) [PMID 33961781]; SH3KBP1 (BioGRID) [PMID 19531213]; SMR3B (IntAct/BioGRID) [PMID 32707033]; SNTB2 (BioGRID) [PMID 36736316]; SNW1 (IntAct) [PMID 20467437]; SULT1C4 (BioGRID) [PMID 33961781]; TNNC2 (BioGRID) [PMID 33961781]; TRIM67 (BioGRID) [PMID 36215168]; UBXN6 (BioGRID) [PMID 33961781]; WASHC4 (BioGRID) [PMID 36736316]; XRCC6 (IntAct/BioGRID) [PMID 30021884]; YWHAB (BioGRID) [PMID 36736316]; YWHAG (BioGRID) [PMID 36736316]; YWHAH (BioGRID) [PMID 36736316]; YWHAQ (BioGRID) [PMID 36736316]; ZG16B (IntAct/BioGRID) [PMID 32707033].